Set: Motor Cortex-subclass-Sst+ GABAergic Neuron
Species: Homo sapiens
Database: Enrichr library Azimuth 2023
Set type: marker genes of a cell type
Resource: https://azimuth.hubmapconsortium.org/

Genes (9):
COL25A1, SLC8A1, GRID2, RALYL, SST, NXPH1, ST6GALNAC5, SOX6, TRHDE
